Dmel\CG1529 (uncharacterized protein)
Drosophila melanogaster, TFLink, small- and large-scale evidence

Targets (2):
- CG7963 (uncharacterized protein)
- Veneno (veneno)
